Organism: Mus musculus
Source: Alliance of Genome Resources curated wild-type expression
Aspect: anatomical structure

Genes expressed here (1):
- Hoxb1 (homeobox B1): (TS18, knock-in reporter) PMID:11076756

Structure: rhombomere 5 mantle layer
Identifier: EMAPA:16949
Parent terms: is a rhombomere mantle layer; part of rhombomere 5 lateral wall
